Gene list: CASQ2
Species: Homo sapiens
Database: Enrichr library BioPlex 2017
Set type: proteins that physically interact with the named protein or belong to its complex
Resource: http://bioplex.hms.harvard.edu/

Genes (32):
- ACTA2 (actin alpha 2, smooth muscle)
- ASB1 (ankyrin repeat and SOCS box containing 1)
- BOP1 (BOP1 ribosomal biogenesis factor)
- CCDC8 (coiled-coil domain containing 8 subunit of 3M complex)
- CUL7 (cullin 7)
- DAXX (death domain associated protein)
- DDX51 (DEAD-box helicase 51)
- EPB41L4B (erythrocyte membrane protein band 4.1 like 4B)
- EPB41L5 (erythrocyte membrane protein band 4.1 like 5)
- FBXW8 (F-box and WD repeat domain containing 8)
- GTF3C2 (general transcription factor IIIC subunit 2)
- GTF3C3 (general transcription factor IIIC subunit 3)
- KLHL11 (kelch like family member 11)
- MARK3 (microtubule affinity regulating kinase 3)
- MRPL20 (mitochondrial ribosomal protein L20)
- MRPL44 (mitochondrial ribosomal protein L44)
- NIN (ninein)
- NOP53 (NOP53 ribosome biogenesis factor)
- OBSL1 (obscurin like cytoskeletal adaptor 1)
- PES1 (pescadillo ribosomal biogenesis factor 1)
- PLCD3 (phospholipase C delta 3)
- PPP1R9A (protein phosphatase 1 regulatory subunit 9A)
- PPP1R9B (protein phosphatase 1 regulatory subunit 9B)
- PRDM10 (PR/SET domain 10)
- RPS15 (ribosomal protein S15)
- SENP5 (SUMO specific peptidase 5)
- SGO2 (shugoshin 2)
- SULF2 (sulfatase 2)
- TSNARE1 (t-SNARE domain containing 1)
- WDR12 (WD repeat domain 12)
- ZBTB21 (zinc finger and BTB domain containing 21)
- ZFP91 (ZFP91 zinc finger protein, atypical E3 ubiquitin ligase)
